Harpiocephalus mordax: curated Gene Ontology annotations
Source: UniProt-GOA
Evidence codes: ISS sequence or structural similarity

mitochondrial inner membrane (cellular component, GO:0005743)
- MT-CYB (Cytochrome b): located in, ISS
